Organism: Homo sapiens
Source: DSigDB
Evidence: kinase inhibitor profiling, Roche panel

Targets (4):
- LCK (LCK proto-oncogene, Src family tyrosine kinase): Ki 7.94328 nM
- MAP4K5 (mitogen-activated protein kinase kinase kinase kinase 5): Ki 1.25893 nM
- RET (ret proto-oncogene): Ki 1.0 nM
- KDR (kinase insert domain receptor): Ki 1.0 nM

Compound: Kinome_535
